Organism: Mus musculus
Source: Gene Ontology annotations
Aspect: biological process
Evidence codes: EXP inferred from experiment; IDA direct assay; IEA electronic annotation; IMP mutant phenotype; ISO sequence orthology; ISS sequence or structural similarity

Genes annotated directly (18):
- Rnf34 (ring finger protein 34): involved in, IMP PMID:22064484
- Eif2ak3 (eukaryotic translation initiation factor 2 alpha kinase 3): involved in, ISS; ISO
- Cidea (cell death-inducing DNA fragmentation factor, alpha subunit-like effector A): involved in, IDA PMID:28763438
- Plin1 (perilipin 1): acts upstream of or within, IDA PMID:30862682
- Ces1d (carboxylesterase 1D): acts upstream of or within, IMP PMID:30862682
- Trpa1 (transient receptor potential cation channel, subfamily A, member 1): involved in, ISO; IEA
- Prkaca (protein kinase, cAMP dependent, catalytic, alpha): acts upstream of or within, IMP PMID:30862682
- Nfe2l1 (nuclear factor, erythroid derived 2,-like 1): acts upstream of or within, IMP PMID:29400713
- Fcor (Foxo1 corepressor): involved in, IDA PMID:22510882
- Lncbate10 (brown adipose tissue enriched long noncoding RNA 10): acts upstream of or within, EXP PMID:28763438; IDA PMID:28763438
- Slc9a1 (solute carrier family 9 (sodium/hydrogen exchanger), member 1): involved in, IEA
- Dnajc3 (DnaJ heat shock protein family (Hsp40) member C3): involved in, IDA PMID:25329545
- Ucp1 (uncoupling protein 1 (mitochondrial, proton carrier)): involved in, IDA PMID:28763438
- Saxo1 (stabilizer of axonemal microtubules 1): involved in, ISO
- Scn11a (sodium channel, voltage-gated, type XI, alpha): involved in, IMP PMID:25959819
- Eif2ak4 (eukaryotic translation initiation factor 2 alpha kinase 4): involved in, ISS; ISO
- Lipe (lipase E, hormone sensitive type): acts upstream of or within, IDA PMID:30862682
- Cirbp (cold inducible RNA binding protein): acts upstream of or within, IDA PMID:9151692

Further genes annotated to more specific terms (1):
Abraxas2

GO term: cellular response to cold
Any process that results in a change in state or activity of a cell (in terms of movement, secretion, enzyme production, gene expression, etc.) as a result of a cold stimulus, a temperature stimulus below the optimal temperature for that organism.
Identifier: GO:0070417
Synonyms: cellular response to cold stress
Parent terms: is a response to cold; is a cellular response to stress
Child terms with annotated genes: cellular response to freezing (1)
